# L-alpha-amino acid transmembrane transport

Organism: Escherichia coli K-12
Source: Gene Ontology annotations
Aspect: biological process
Evidence codes: IEA electronic annotation

The directed movement of L-alpha-amino acid across a membrane by means of some agent such as a transporter or a pore.

Genes annotated directly: involved in, IEA (6):
leuE, metI, metN, alaE, frlA, brnQ

Further genes annotated to more specific terms (43):
argO, cadB, hisJ, ygaZ, hisP, gltL, bcr, dauA, gltI, artQ, tcyN, lysP, livH, glnH, artP, tcyL, eamB, dcuA, potE, gltK, artJ, livM, artM, hisQ, tcyJ,
artI, gltS, glnQ, cydC, hisM, rhtB, glnP, eamA, cydD, ygaH, gltJ, dctA, yjeH, livG, livF, rhtA, lysO, cyuP

Identifier: GO:1902475
Parent terms: is a amino acid transmembrane transport; is a L-amino acid transport; is a carboxylic acid transmembrane transport
Child terms with annotated genes: L-glutamate transmembrane transport (5); L-homoserine transmembrane transport (2); L-aspartate transmembrane transport (7); L-histidine transmembrane transport (4); L-ornithine transmembrane transport (1); L-lysine transmembrane transport (3); L-cysteine transmembrane transport (9); L-valine transmembrane transport (8); L-leucine import across plasma membrane (1); L-glutamine import across plasma membrane (3); L-isoleucine import across plasma membrane (2); L-arginine transmembrane transport (6)
